# polyomavirus-associated nephropathy

Organism: Homo sapiens
Source: Rat Genome Database disease ontology annotations
Evidence codes: IAGP association of genotype and phenotype

A viral infectious disease has material basis in BK polyomavirus (Betapolyomavirus hominis).

Genes annotated directly (1):
- KIR3DS1 (killer cell immunoglobulin like receptor, three Ig domains and short cytoplasmic tail 1): susceptibility, IAGP PMID:23486513

Identifier: DOID:0040086
Synonyms: PVAN
Parent terms: is a kidney disease; is a viral infectious disease
